Relations of Homo sapiens TRPV3 in MSigDB transcription factor motif sets, through Pathway Commons

TRPV3 has its expression controlled by BACH2; JUN; MYOD1; MYOG; TCF3.